ZNF821 (zinc finger protein 821)
Homo sapiens, ChEA3 tissue library, heart

Content: genes co-expressed with the factor in samples of this tissue

Co-expressed genes (300):
TOR2A, POLR2G, IP6K2, QRICH1, B9D1, BRD2, DDX39B, WBP1, RPL18A, SF3B4, SPPL2B, HMGB2, PRCC, ID2, EEF1B2, DDAH2, PPFIA3, RPS8, PIH1D1, PDCD7, MAGED4, TUBA5P, SUGP1, ZNF628, PRKRIP1,
USF1, PROCA1, TRO, RANBP1, PMS2P1, VPS25, AURKA, PMS2CL, TAF6L, ZNF691, COMMD4, TMEM86B, ELP6, C19orf81, TMEM9, MVB12A, METTL25B, RAB34, CELF5, RPL27, BRAT1, TTC9C, FBXL12, CREB3L4, RPS13,
LNP1, XRCC6, CDPF1, RPL18, NEK8, BOLA1, ANAPC15, RPL3, ARL16, AURKB, RHNO1, ZNF599, C20orf96, ELP5, SNX17, POLDIP3, SEPTIN1, BIN3, MKS1, IFT43, MRPL55, ETV2, PEX39, ANKRD34A, PUS1,
CCNB3, CNOT3, REEP4, ZNF830, ZNRD2, CYB5D2, RASL11B, ATG13, SKIDA1, NUP62, PCNX2, ST20-MTHFS, TNFSF9, CCNK, COX6A1, MLST8, AAAS, RPS2, H2AX, CKS2, AKAP8L, MOSPD3, RTKN, PHB2, C14orf119,
C12orf57, ERH, ALKBH4, SEMA4A, MUS81, PNMA1, FAM171A1, FAM32A, BUB1, AKR1A1, RECQL5, RPL10A, TENT4A, PCSK4, BCL2L11, EAPP, ODAD4, RBBP7, ZNF48, G6PC3, MRPL27, GTF2B, PSME2, ING4, EFTUD2,
CYTH2, PRXL2B, WDR6, DUSP15, ZNF263, ARMCX6, ARHGAP39, PEMT, MAP1S, RDH11, EWSR1, SNHG33, EDC3, MISP, HNRNPC, ARIH2OS, SYNGAP1, MADCAM1, ZSCAN23, PCNA, MBOAT7, SMARCB1, RNF43, PTGES3L-AARSD1, KMT5C,
ZMYND19, CHERP, LRRC24, ZGPAT, ATG4B, SPATC1L, UST, PYGO2, RPL7P9, ATXN7L2, RPS27, NOSIP, EIF4H, EPB42, MAD1L1, CDCA3, H2AC25, GARIN5A, RAVER1, XKR8, MATCAP1, NECTIN2, RPS5, SETDB1, MINDY4,
KCTD15, TAF11, PMS2P7, VRK3, AGPAT4, COG8, MAPK7, CLXN, DKC1, IST1, GEMIN4, RPS25, CBX8, SOX3, RPS11, CTDSP2, AHSP, LRRC75B, B9D2, RTCB, BABAM1, UBAP2, DBP, DUSP12, TMEM198,
DPM2, CLDND2, CLP1, TMEM69, SWI5, NAGA, CFAP119, ALYREF, RCC1, ZBTB5, DNAAF2, SRP68, DBF4B, MRFAP1, USP11, RBMX, IFT57, RBM15B, IP6K1, PRMT6, MIR1915HG, NT5DC2, CTD-2554C21.1, EFNA4, PJA1,
NELFA, BUD31, USP43, RP11-22B23.1, MSI1, OXLD1, TCEAL8, GET4, STRN4, SVOPL, CSRNP2, PTOV1, ITM2C, RNPS1, FANCF, PHF5A, SNRPA, DIDO1, CSKMT, SEC61A2, KPNA2, CRTC1, RPL12, HNRNPUL1, PAFAH1B3,
FGD1, ZNF324B, BTG3, NT5C, FBXO7, PPM1N, PTTG1, DHRS13, DIABLO, EIF4EBP1, DNAJC17, LIG1, MTG1, NT5C3B, RP11-478C6.1, UBA1, NAT14, RP11-864I4.1, WDR18, TCF3, ID1, MGME1, TGDS, HMBS, CCDC134,
LAMTOR4, SF3A2, PAOX, AC004980.7, CDC25C, EIF4A2, PATZ1, H2BC6, TBCC, CHST8, BAK1, PHF13, LLGL1, ABCF3, SCRT1, SERTAD3, HMGN1P14, C11orf98, IFT140, ZBTB48, SEC24C, MRPL2, ADD2, EXOSC2, RANBP3
